CDYL2 (Homo sapiens): relations recorded in MSigDB transcription factor motif sets

CDYL2 has its expression controlled by MYOD1; PAX2; TCF3.